DPP9
Homo sapiens, Enrichr library BioPlex 2017

Set type: proteins that physically interact with the named protein or belong to its complex
Resource: http://bioplex.hms.harvard.edu/

Genes (20):
TMCO6, TRMT1, TIMM50, TKT, ENSA, DCT, SNAI1, NEK2, SPRED2, DMTN, CLEC5A, STAT2, LRRC4, ABHD12, NEFL, ANKRD10, TAFA3, STOX1, HNRNPF, PLPPR2
